Structure: retina internal limiting lamina
Species: Mus musculus
Database: Alliance of Genome Resources curated wild-type expression
Identifier: EMAPA:36519
Parent terms: part of retina limiting lamina
Aspect: anatomical structure

Genes expressed here (6):
- Col27a1 (collagen, type XXVII, alpha 1): (TS22, immunohistochemistry) PMID:17331945
- Hspg2 (perlecan (heparan sulfate proteoglycan 2)): (TS28, immunohistochemistry) PMID:22222602
- Itga6 (integrin alpha 6): (TS27, immunohistochemistry) PMID:1725162
- Lamc3 (laminin gamma 3): (TS28, immunohistochemistry) PMID:22222602
- Nid1 (nidogen 1): (TS26, immunohistochemistry) PMID:1725162; (TS20, immunohistochemistry) PMID:1725162
- Tbx3 (T-box 3): (TS28, RNA in situ) PMID:37126314; (TS27, RNA in situ) PMID:37126314
